Organism: Homo sapiens
Source: miEAA, GO Annotations indirect mature

microRNAs (9):
hsa-miR-335-5p, hsa-miR-4731-5p, hsa-miR-5089-5p, hsa-miR-5589-5p, hsa-miR-619-5p, hsa-miR-6506-5p, hsa-miR-6511b-5p, hsa-miR-6807-5p, hsa-miR-6811-5p

microRNA set: zinc ion import into zymogen granule (GO:0140915)
